# CUDC-101

Organism: Homo sapiens
Source: DGIdb

Targets (14):
- EGFR (epidermal growth factor receptor): inhibitor; ChEMBL, GuideToPharmacology, TALC, TTD, TdgClinicalTrial
- ERBB2 (erb-b2 receptor tyrosine kinase 2): inhibitor; ChEMBL, GuideToPharmacology, TALC, TTD, TdgClinicalTrial
- HDAC1 (histone deacetylase 1): inhibitor; ChEMBL, GuideToPharmacology, TdgClinicalTrial
- HDAC10 (histone deacetylase 10): inhibitor; ChEMBL, GuideToPharmacology, TdgClinicalTrial
- HDAC11 (histone deacetylase 11): inhibitor; ChEMBL, TdgClinicalTrial
- HDAC2 (histone deacetylase 2): inhibitor; ChEMBL, GuideToPharmacology, TdgClinicalTrial
- HDAC3 (histone deacetylase 3): inhibitor; ChEMBL, GuideToPharmacology, TdgClinicalTrial
- HDAC4 (histone deacetylase 4): inhibitor; ChEMBL, GuideToPharmacology, TdgClinicalTrial
- HDAC5 (histone deacetylase 5): inhibitor; ChEMBL, GuideToPharmacology, TdgClinicalTrial
- HDAC6 (histone deacetylase 6): inhibitor; ChEMBL, GuideToPharmacology, TdgClinicalTrial
- HDAC7 (histone deacetylase 7): inhibitor; ChEMBL, GuideToPharmacology, TdgClinicalTrial
- HDAC8 (histone deacetylase 8): inhibitor; ChEMBL, GuideToPharmacology, TdgClinicalTrial
- HDAC9 (histone deacetylase 9): inhibitor; ChEMBL, GuideToPharmacology, TALC, TdgClinicalTrial
- YES1 (YES proto-oncogene 1, Src family tyrosine kinase): DTC
